# Titin-related limb-girdle muscular dystrophy R10

Organism: Homo sapiens
Source: Orphanet rare diseases and associated genes

A form of limb-girdle muscular dystrophy that usually has a childhood onset (but can range from the first to third decade of life) of severe progressive proximal weakness, eventually involving the distal muscles. Some patients may remain ambulatory but most are wheelchair dependant 20 years after onset.

Associated genes (1):
- TTN (titin): disease-causing germline mutation(s), PMID:20301582

Identifier: ORPHA:140922
Parent terms: is a Autosomal recessive limb-girdle muscular dystrophy; is a Qualitative or quantitative defects of titin
